GO0034080 cenh3 containing nucleosome assembly at centromere
Homo sapiens, miEAA, miRWalk GO mature

microRNAs (61):
- hsa-let-7e-5p
- hsa-miR-1-3p
- hsa-miR-100-5p
- hsa-miR-103a-3p
- hsa-miR-124-3p
- hsa-miR-125a-5p
- hsa-miR-125b-5p
- hsa-miR-146b-5p
- hsa-miR-149-5p
- hsa-miR-155-5p
- hsa-miR-15b-5p
- hsa-miR-16-5p
- hsa-miR-17-5p
- hsa-miR-181b-5p
- hsa-miR-185-5p
- hsa-miR-18a-3p
- hsa-miR-192-5p
- hsa-miR-193b-3p
- hsa-miR-196a-5p
- hsa-miR-197-3p
- hsa-miR-19b-3p
- hsa-miR-204-5p
- hsa-miR-21-5p
- hsa-miR-215-5p
- hsa-miR-218-5p
- hsa-miR-22-3p
- hsa-miR-222-3p
- hsa-miR-23b-3p
- hsa-miR-24-3p
- hsa-miR-25-3p
- hsa-miR-26b-5p
- hsa-miR-296-3p
- hsa-miR-29c-3p
- hsa-miR-30b-5p
- hsa-miR-30e-3p
- hsa-miR-320a-3p
- hsa-miR-324-5p
- hsa-miR-328-3p
- hsa-miR-331-3p
- hsa-miR-34a-5p
- hsa-miR-361-5p
- hsa-miR-421
- hsa-miR-423-3p
- hsa-miR-424-5p
- hsa-miR-484
- hsa-miR-505-3p
- hsa-miR-505-5p
- hsa-miR-598-3p
- hsa-miR-615-3p
- hsa-miR-625-5p
- hsa-miR-652-3p
- hsa-miR-671-5p
- hsa-miR-769-3p
- hsa-miR-769-5p
- hsa-miR-877-3p
- hsa-miR-9-5p
- hsa-miR-92a-3p
- hsa-miR-92b-3p
- hsa-miR-93-3p
- hsa-miR-93-5p
- hsa-miR-98-5p
